Organism: Mus musculus
Source: miEAA, miRTarBase mature

microRNAs (1):
mmu-miR-301b-3p

microRNA set: Zfp191
